GO term: defecation
Species: Sus scrofa
Database: Gene Ontology annotations
Description: The expulsion of feces from the rectum.
Identifier: GO:0030421
Parent terms: is a excretion; is a digestive system process
Aspect: biological process
Evidence codes: IEA electronic annotation

Genes annotated directly (1):
- MDK (midkine): involved in, IEA
